Organism: Candida parapsilosis CDC317
Source: Gene Ontology annotations
Aspect: cellular component
Evidence codes: IEA electronic annotation

Genes annotated directly (1):
- TUB4: part of, IEA

Further genes annotated to more specific terms (2):
CPAR2_204760, CPAR2_501415

GO term: gamma-tubulin complex
A multiprotein complex composed of gamma-tubulin and other non-tubulin proteins. Gamma-tubulin complexes are localized to microtubule organizing centers, and play an important role in the nucleation of microtubules. The number and complexity of non-tubulin proteins associated with these complexes varies between species.
Identifier: GO:0000930
Parent terms: is a protein-containing complex; part of microtubule organizing center
Child terms with annotated genes: gamma-tubulin ring complex (3)
